Asperger syndrome
Xenopus laevis, Alliance of Genome Resources disease annotations

An autism spectrum disorder that is characterized by significant difficulties in social interaction, along with restricted and repetitive patterns of behavior and interests. It differs from other autism spectrum disorders by its relative preservation of linguistic and cognitive development.

Identifier: DOID:0050432
Synonyms: Asperger's disease; Asperger's diseases; Asperger's disorder; Asperger's syndrome; Asperger disease; Asperger disorder
Parent terms: is a autism spectrum disorder; is a syndrome
Evidence codes: IEA electronic annotation

Associated genes (1):
- slc25a12.L (solute carrier family 25 member 12 L homeolog): implicated via orthology, IEA based on SLC25A12 (Hsa)
